Gene list: Abnormal Anterior Visceral Endoderm Cell Migration MP:0011255
Species: Mus musculus
Database: Enrichr library MGI Mammalian Phenotype Level 4 2024
Set type: genes associated with a phenotype
Resource: http://www.informatics.jax.org/

Genes (9):
- Arhgef7 (Rho guanine nucleotide exchange factor)
- Rac1 (Rac family small GTPase 1)
- Rax (retina and anterior neural fold homeobox)
- Foxd3 (forkhead box D3)
- Gdf3 (growth differentiation factor 3)
- THUMPD3-AS1
- Prickle1 (prickle planar cell polarity protein 1)
- Amot (angiomotin)
- Nckap1 (NCK-associated protein 1)
